UDP-D-xylose:beta-D-glucoside alpha-1,3-D-xylosyltransferase activity
Sus scrofa, Gene Ontology annotations

Catalyzes the reaction: UDP-alpha-D-xylose + [protein with EGF-like domain]-3-O-(beta-D-glucosyl)-L-serine = UDP + [protein with EGF-like domain]-3-O-(alpha-D-xylosyl-(1->3)-beta-D-glucosyl)-L-serine.

Identifier: GO:0140563
Parent terms: is a UDP-xylosyltransferase activity
Aspect: molecular function
Evidence codes: IEA electronic annotation

Genes annotated directly (2):
- GXYLT1 (glucoside xylosyltransferase 1): enables, IEA
- GXYLT2 (glucoside xylosyltransferase 2): enables, IEA
